Organism: Homo sapiens
Source: Harmonizome dataset GO Biological Process Annotations 2025
Set type: biological process
Association: gene-biological process associations from curated gene annotations
Measurement: association by literature curation

Genes (22):
IDH1, NUDT17, PROC, NADK, FDXR, UBL4A, IDH2, FMO1, TP53I3, FMO5, KCNAB2, NUDT13, FMO4, ALDH1L1, PRDX5, ALDH1L2, NNT, NOCT, NUDT12, MDH1, NOX1, PCDHB16

Gene list: NADP metabolic process
The chemical reactions and pathways involving nicotinamide-adenine dinucleotide phosphate, a coenzyme involved in many redox and biosynthetic reactions; metabolism may be of either the oxidized form, NADP, or the reduced form, NADPH. (Gene Ontology, GO_0006739)
Link: http://amigo.geneontology.org/amigo/term/GO:0006739
